Organism: Homo sapiens
Source: Harmonizome dataset NURSA Protein-Protein Interactions
Set type: interacting protein
Association: protein-protein associations by co-occurrence of proteins in complexes recovered using IP-MS
Measurement: protein complex by immuno-precipitation followed by mass spectrometry

Genes (4):
ZFYVE19, KIF21A, CPD, TFG

Set: LGALS3
lectin, galactoside-binding, soluble, 3. This gene encodes a member of the galectin family of carbohydrate binding proteins. Members of this protein family have an affinity for beta-galactosides. The encoded protein is characterized by an N-terminal proline-rich tandem repeat domain and a single C-terminal carbohydrate recognition domain. This protein can self-associate through the N-terminal domain allowing it to bind to multivalent saccharide ligands. This protein localizes to the extracellular matrix, the cytoplasm and the nucleus. This protein plays a role in numerous cellular functions including apoptosis, innate immunity, cell adhesion and T-cell regulation. The protein exhibits antimicrobial activity against bacteria and fungi. Alternate splicing results in multiple transcript variants.[provided by RefSeq, Oct 2014] (NCBI Entrez Gene Database, 3958)
Link: http://www.ncbi.nlm.nih.gov/gene/3958
